Organism: Homo sapiens
Source: miEAA, miRPathDB WikiPathways mature

microRNAs (46):
- hsa-let-7a-5p
- hsa-miR-1178-5p
- hsa-miR-125a-5p
- hsa-miR-1268a
- hsa-miR-1268b
- hsa-miR-132-3p
- hsa-miR-139-5p
- hsa-miR-143-3p
- hsa-miR-145-5p
- hsa-miR-181a-5p
- hsa-miR-193a-3p
- hsa-miR-196b-5p
- hsa-miR-19a-3p
- hsa-miR-214-3p
- hsa-miR-216b-5p
- hsa-miR-224-5p
- hsa-miR-27a-3p
- hsa-miR-28-5p
- hsa-miR-3134
- hsa-miR-3177-5p
- hsa-miR-3178
- hsa-miR-4261
- hsa-miR-429
- hsa-miR-4328
- hsa-miR-4480
- hsa-miR-451a
- hsa-miR-452-5p
- hsa-miR-4675
- hsa-miR-4703-3p
- hsa-miR-4732-5p
- hsa-miR-4741
- hsa-miR-4774-3p
- hsa-miR-494-3p
- hsa-miR-543
- hsa-miR-550a-3p
- hsa-miR-5585-3p
- hsa-miR-585-3p
- hsa-miR-6085
- hsa-miR-668-3p
- hsa-miR-6753-3p
- hsa-miR-6813-5p
- hsa-miR-6853-5p
- hsa-miR-6866-5p
- hsa-miR-7107-3p
- hsa-miR-892b
- hsa-miR-9-3p

microRNA set: MAPK Cascade
